# L4.6 larva Ce

Organism: Caenorhabditis elegans
Source: WormBase development annotations

The seventh sub-stage of the L4 larva. 'Fingers' between vulB2 and vulC are pointed ventrally. At 20 Centigrade: 41.5 hours after hatching, 7.5 hours from the L3-to-L4 molt.

Genes expressed at this stage (3):
- let-4 (Leucine-rich repeat-containing protein let-4): WBPaper00060366
- mup-4 (Transmembrane matrix receptor MUP-4): WBPaper00060366
- dmd-9 (DM domain-containing protein): WBPaper00064718

Genes expressed at this stage: WBPaper00046933 (7):
- daf-6 (SSD domain-containing protein)
- egl-17 (uncharacterized protein)
- egl-38 (Paired box protein 5 homolog)
- egl-26 (Egg-laying defective protein 26)
- ceh-2 (Homeobox protein ceh-2)
- cdh-3 (Cadherin-3)
- best-13 (Bestrophin homolog 13)

Identifier: WBls:0000689
Parent terms: is a occurrent; is a C. elegans life stage occurring during L4 larval stage; part of L4 larva Ce
